Organism: Homo sapiens
Source: KEA3, Cheng.KSIN library
Content: kinase-substrate interactions compiled by Cheng and colleagues

Substrates (34):
NEUROD1, SOX10, CAMK2A, KRT8, NFATC4, RNPS1, CREB1, SPR, CAMK1, PEA15, RELA, PPP1R14A, FLNA, HDAC5, PHB2, PLN, GFAP, KRT18, GRIA1, HSF1, PPP2R5D, ATP2A2, KCND2, TH, QDPR,
PLCB3, STMN1, DLG1, CSRP3, CFL2, VPS72, ADCY3, CEBPB, HNRNPL

Kinase: CAMK4 (calcium/calmodulin dependent protein kinase IV)
